Impaired Behavioral Response To Xenobiotic MP:0009747
Mus musculus, Enrichr library MGI Mammalian Phenotype Level 4 2024

Set type: genes associated with a phenotype
Resource: http://www.informatics.jax.org/

Genes (40):
- Gabrg2 (gamma-aminobutyric acid type A receptor, subunit gamma 2)
- Mchr1 (melanin-concentrating hormone receptor 1)
- Plcl1 (phospholipase C-like 1)
- Slc6a4 (solute carrier family 6 (neurotransmitter transporter, serotonin), member 4)
- Gabra1 (gamma-aminobutyric acid type A receptor subunit alpha 1)
- Kcnk2 (potassium channel, subfamily K, member 2)
- Gabra4 (gamma-aminobutyric acid type A receptor subunit alpha 4)
- Adcy5 (adenylate cyclase 5)
- Htr2c (5-hydroxytryptamine (serotonin) receptor 2C)
- Fmc1 (formation of mitochondrial complex V assembly factor 1)
- Mir425 (microRNA 425)
- Kit (Kit proto-oncogene receptor tyrosine kinase)
- A4galt (alpha 1,4-galactosyltransferase)
- Calca (calcitonin/calcitonin-related polypeptide, alpha)
- Tacr1 (tachykinin receptor 1)
- S100a10 (S100 calcium binding protein A10 (calpactin))
- Gabra2 (gamma-aminobutyric acid type A receptor subunit alpha 2)
- Mgll (monoglyceride lipase)
- Dgkb (diacylglycerol kinase, beta)
- Slc6a2 (solute carrier family 6 (neurotransmitter transporter, noradrenalin), member 2)
- Drd1 (dopamine receptor D1)
- Gabrb3 (GABRB3, gamma-aminobutyric acid type A receptor subunit beta 3)
- Prkn (parkin RBR E3 ubiquitin protein ligase)
- Nr1d2 (nuclear receptor subfamily 1, group D, member 2)
- Gabbr1 (gamma-aminobutyric acid type B receptor subunit 1)
- Slc17a8 (solute carrier family 17 (sodium-dependent inorganic phosphate cotransporter), member 8)
- Nr1i2 (nuclear receptor subfamily 1, group I, member 2)
- Chrm2 (cholinergic receptor, muscarinic 2, cardiac)
- Cacna1g (calcium channel, voltage-dependent, T type, alpha 1G subunit)
- Sipa1l1 (signal-induced proliferation-associated 1 like 1)
- Drd2 (dopamine receptor D2)
- Cacnb4 (calcium channel, voltage-dependent, beta 4 subunit)
- Dao (D-amino acid oxidase)
- Dlk2 (delta like non-canonical Notch ligand 2)
- Cnr1 (cannabinoid receptor 1)
- Hltf (helicase-like transcription factor)
- Upp1 (uridine phosphorylase 1)
- Gabbr2 (gamma-aminobutyric acid type B receptor subunit 2)
- Cacna2d1 (calcium channel, voltage-dependent, alpha2/delta subunit 1)
- Lrrk2 (leucine-rich repeat kinase 2)
